protein localization to microtubule
Homo sapiens, Harmonizome dataset GO Biological Process Annotations 2025

A process in which a protein is transported to, or maintained at, a microtubule. (Gene Ontology, GO_0035372)

Link: http://amigo.geneontology.org/amigo/term/GO:0035372
Set type: biological process
Association: gene-biological process associations from curated gene annotations
Measurement: association by literature curation

Genes (10):
- CHAMP1 (chromosome alignment maintaining phosphoprotein 1)
- CRIPT (CXXC repeat containing interactor of PDZ3 domain)
- DIAPH1 (diaphanous related formin 1)
- HNRNPU (heterogeneous nuclear ribonucleoprotein U)
- KIF20B (kinesin family member 20B)
- MAPRE1 (microtubule associated protein RP/EB family member 1)
- MAPRE2 (microtubule associated protein RP/EB family member 2)
- MAPRE3 (microtubule associated protein RP/EB family member 3)
- MID2 (midline 2)
- MPG (N-methylpurine DNA glycosylase)
